# developmental and epileptic encephalopathy 121

Organism: Danio rerio
Source: Alliance of Genome Resources disease annotations
Evidence codes: IEA electronic annotation

A developmental and epileptic encephalopathy that is characterized by neonatal- or infantile-onset epilepsy, global developmental delay or intellectual disability, and death in infancy, childhood, or early adulthood and that has material basis in homozygous mutation in the LGI1 gene on chromosome 10q23.

Associated genes (2):
- lgi1a (leucine rich glioma inactivated 1a): implicated via orthology, IEA based on LGI1 (Hsa)
- lgi1b (leucine rich glioma inactivated 1b): implicated via orthology, IEA based on LGI1 (Hsa)

Identifier: DOID:0051090
Synonyms: DEE121
Parent terms: is a autosomal recessive disease; is a developmental and epileptic encephalopathy
